Organism: Drosophila melanogaster
Source: Alliance of Genome Resources disease annotations
Evidence codes: IEA electronic annotation

Associated genes (1):
- CG12259 (uncharacterized protein): implicated via orthology, IEA based on FAM50A (Hsa)

Disease: Armfield syndrome
A syndromic X-linked intellectual disability characterized by intellectual disability, short stature, seizures, and small hands and feet and in some cases cleft palate or cataracts/glaucoma that has material basis in variation in the chromosomal region Xq28.
Identifier: DOID:0050764
Synonyms: Armfield X-Linked Mental Retardation Syndrome; FAM50A-RELATED CONDITION; Mental Retardation, X-Linked, Armfield Type; MRXSA; X-linked intellectual disability, Armfield type; X-linked mental retardation syndrome, Armfield type
Parent terms: is a syndromic X-linked intellectual disability; is a syndrome
